Organism: Mus musculus
Source: MSigDB 2026.2.Mm, Mammalian Phenotype Ontology

Members (27):
- Acp2 (acid phosphatase 2, lysosomal)
- Casr (calcium-sensing receptor)
- Cbs (cystathionine beta-synthase)
- Clcn3 (chloride channel, voltage-sensitive 3)
- Col12a1 (collagen, type XII, alpha 1)
- Col1a1 (collagen, type I, alpha 1)
- Crtap (cartilage associated protein)
- Elp1 (elongator complex protein 1)
- Fgfr3 (fibroblast growth factor receptor 3)
- Flnb (filamin, beta)
- Grm1 (glutamate receptor, metabotropic 1)
- Hes7 (hes family bHLH transcription factor 7)
- Inha (inhibin alpha)
- Itpk1 (inositol 1,3,4-triphosphate 5/6 kinase)
- Kl (klotho)
- Ky (kyphoscoliosis peptidase)
- Lama2 (laminin, alpha 2)
- Lmna (lamin A)
- Mecom (MDS1 and EVI1 complex locus)
- Mgat2 (mannoside acetylglucosaminyltransferase 2)
- P3h1 (prolyl 3-hydroxylase 1)
- Slc6a8 (solute carrier family 6 (neurotransmitter transporter, creatine), member 8)
- Smad3 (SMAD family member 3)
- Son (Son DNA binding protein)
- Syne1 (spectrin repeat containing, nuclear envelope 1)
- Traf4 (TNF receptor associated factor 4)
- Trps1 (transcriptional repressor GATA binding 1)

Gene list: MP_KYPHOSCOLIOSIS
kyphosis combined with scoliosis
Exact source: MP:0000069
